PMC10243915-uxad037 Suppl Supplementary Table S1B-Table s3b.pdf-186-ZNF671 ZNF671
Homo sapiens, Enrichr library Rummagene transcription factors

Study: PMC10243915
Set type: gene sets mined from supplementary tables of open-access papers
Resource: https://rummagene.com/

Genes (35):
EPHX2, NLRP12, PIGB, LAMA4, FADS2, ALDH3B1, GTF2I, E2F1, PCDHAC1, PLEKHA1, LRRC37A2, LRRC37A3, FCRLB, LIPT1, COG5, LRRC37B, LRRC37A, LAT, MCRIP2, WAPL, TRIM23, LYL1, SLC46A1, TCF4, TMEM245,
ZBTB46, KIF2A, SEC14L5, RAP1A, EBF1, TTLL3, DGUOK, NOCT, SLTM, ASTE1
